# cellular response to decreased oxygen levels

Organism: Homo sapiens
Source: Harmonizome dataset GO Biological Process Annotations 2023
Set type: biological process
Association: gene-biological process associations from curated gene annotations
Measurement: association by literature curation

Any process that results in a change in state or activity of a cell (in terms of movement, secretion, enzyme production, gene expression, etc.) as a result of a stimulus reflecting a decline in the level of oxygen. (Gene Ontology, GO_0036294)

Genes (74):
VEGFA, TP53, SCN2A, BNIP3L, SLC8A3, ADAM8, FABP1, STUB1, SUV39H1, NDRG1, TGFB1, ANGPT4, HYOU1, TSC1, NDNF, LMNA, MGARP, P4HB, HILPDA, BMP7, CPEB1, AK4, RGCC, FMN2, GATA6,
VHL, PINK1, MT3, SUV39H2, MYC, RPTOR, CPEB2, NOTCH1, TIGAR, RORA, MDM2, SFRP1, AQP3, MDM4, NKX3-1, EGLN3, EPAS1, MTOR, AQP1, CPEB4, PPARG, SIRT2, KCND2, HIF1A, EGLN1,
TBL2, EGLN2, HIPK2, FAM162A, UBQLN1, TWIST1, PTGIS, NOP53, ZFP36L1, MLST8, TERT, PTGS2, BAD, PICK1, SIRT1, HMOX1, OPRD1, ACAA2, PGK1, ADO, HP1BP3, NPEPPS, PMAIP1, BNIP3

Link: http://amigo.geneontology.org/amigo/term/GO_0036294
